# embryonic skeletal system morphogenesis

Organism: Homo sapiens
Source: miEAA, miRPathDB GO Biological process mature

microRNAs (10):
hsa-miR-203a-3p, hsa-miR-145-5p, hsa-miR-31-5p, hsa-miR-200a-3p, hsa-miR-5003-5p, hsa-miR-205-5p, hsa-miR-200c-3p, hsa-miR-200b-3p, hsa-miR-196a-5p, hsa-miR-196b-5p
